cellular response to unfolded protein
Schizosaccharomyces pombe, Gene Ontology annotations

Any process that results in a change in state or activity of a cell (in terms of movement, secretion, enzyme production, gene expression, etc.) as a result of an unfolded protein stimulus.

Identifier: GO:0034620
Parent terms: is a response to unfolded protein; is a cellular response to topologically incorrect protein
Child terms with annotated genes: endoplasmic reticulum unfolded protein response (16); mitochondrial unfolded protein response (1)
Aspect: biological process
Evidence codes: IDA direct assay; ISO sequence orthology

Genes annotated directly (2):
- scj1 (DNAJ domain-containing protein Scj1): involved in, ISO
- hsp16 (heat shock protein Hsp16): involved in, IDA PMID:16055437

Further genes annotated to more specific terms (17):
- bip1 (ER heat shock protein BiP)
- bxi1 (BAX inhibitor family protein Bxi1)
- dcr2 (phosphoprotein phosphatase)
- der1 (Der1 family protein)
- dom34 (translation release factor eRF1 family protein)
- erm1 (metallopeptidase 1)
- ero11 (ER oxidoreductin Ero1a)
- ero12 (ER protein folding oxidoreductin Ero1b)
- hbs1 (translation release factor complex GTPase subunit)
- ire1 (serine/threonine protein kinase Ppk4)
- mcp60 (protein Mcp60)
- otu1 (ubiquitin-specific protease OTU1)
- ptc2 (serine/threonine protein phosphatase PP2C catalytic subunit Ptc2)
- ski2 (Ski complex RNA helicase Ski2)
- ski7 (ski complex-interacting GTPase)
- SPOM_SPAC1687.17C (Der1 family protein)
- yos9 (putative misfolded glycoprotein sensor Yos9)
